3-methylglutaconic aciduria type 7b
Mus musculus, Alliance of Genome Resources disease annotations

A 3-methylglutaconic aciduria that has material basis in homozygous or compound heterozygous loss-of-function mutations in the CLPB gene on chromosome 11q13.4.

Identifier: DOID:0081134
Synonyms: 3-methylglutaconic aciduria, type VIIB; 3-methylglutaconic aciduria, type VIIB, autosomal recessive; 3-methylglutaconic aciduria with cataracts, neurologic involvement and neutropenia; MEGCANN; MGCA7B
Parent terms: is a autosomal recessive disease; is a 3-methylglutaconic aciduria type 7
Evidence codes: IEA electronic annotation

Associated genes (1):
- Clpb (ClpB caseinolytic peptidase B): implicated via orthology, IEA based on CLPB (Hsa)
